Organism: Pseudomonas aeruginosa PAO1
Source: Gene Ontology annotations
Aspect: molecular function
Evidence codes: IEA electronic annotation

Genes annotated directly (1):
- rsmA (carbon storage regulator): enables, IEA

GO term: mRNA 5'-UTR binding
Binding to an mRNA molecule at its 5' untranslated region.
Identifier: GO:0048027
Synonyms: mRNA 5' UTR binding
Parent terms: is a mRNA binding
